early endosome
Homo sapiens, Harmonizome dataset COMPARTMENTS Text-mining Protein Localization Evidence Scores

A membrane-bounded organelle that receives incoming material from primary endocytic vesicles that have been generated by clathrin-dependent and clathrin-independent endocytosis; vesicles fuse with the early endosome to deliver cargo for sorting into recycling or degradation pathways. (Gene Ontology, GO_0005769)

Set type: cellular component
Association: protein-cellular component associations from automated text-mining of biomedical literature
Measurement: association by text-mining

Genes (422):
EEA1 TF TFRC RAB5A LAMP1 RABEP1 SNX1 HGS RUFY1 IGF2R EPS15 EGFR M6PR TGOLN2 RAB5B CTSD RAB4A LAMP2 PIK3C3 SNX17 ARF6 SNX2 STAM2 SNX27 NSF
STX6 STAM CD63 EHD1 NSG1 VAMP3 RAB11A STX7 VPS35 CBL CAV1 ARRB1 TSG101 SERPINE2 SNX3 TLR9 SNX5 VAMP8 VPS45 LDLR APPL1 ANXA7 SNX12 MRC1 BACE1
PI3 USP8 EHD3 ZFYVE9 RAB5C LMTK2 PIGR ECE1 KIF16B RAB22A PIKFYVE STX16 ANXA2 MTMR4 F8A1 F8A2 TOM1L1 RPS6KC1 RAB7A SCAMP1 ZFYVE16 LRP10 CDKN2A CLCN5 AQP2
SH3GLB1 GIPC1 DNAH8 SLC35D3 MYO6 FUT3 ALS2 ARF1 ARAP1 CCDC154 RHOD CD1C LRP2 SNX4 VPS54 SNX6 GGA3 RIN2 VPS36 PTPN23 SORL1 SLC11A2 STAB1 RAB21 VAMP7
GGA1 ZFYVE26 WDFY1 NOTCH1 DCTN1 RIN3 CXCR4 DAB2 HLA-B USP10 ATP12A ATP4A ARRB2 VPS4A VTI1B EHD4 RUFY2 RABEP2 PGRMC1 GIPC3 SORT1 ACSL4 SNX14 RAB2A BRD8
SNX31 RUBCN SRC TBC1D9B AKT1 HTATIP2 STX8 JMJD7-PLA2G4B FCGRT VPS25 DNM2 OCRL DTX3L SNX16 RAB35 CLINT1 SNX15 ST8SIA2 EHBP1 HLA-DMA HLA-DQB2 BEX5 TMEM9B TOM1L2 SNX8
PLA2G4B RAB15 DENND1A STX4 RAB4B SMAD2 CLSTN1 MTM1 CTSS CD164 PRNP KIR3DL2 PACS1 RAB1B TM9SF4 S100A10 ZDHHC1 ODAPH TYRP1 DCTN2 SIGLEC14 RAC3 RAC1 RASGEF1B MTMR2
F2RL1 PRKN CFTR SNX21 LCK NIPA1 CD79A TOM1 MMGT1 ARF3 RAB1A ALB CD4 TBC1D3F TBC1D3 APP CD1B MYD88 NECAP2 KIF13A INS RAB32 CDC42 TLR4 TGFBRAP1
DNAJC13 NGF FGD6 ASGR2 SNX13 ASGR1 DNAH12 DNAH14 LRRFIP2 APOE RAB31 RAB11FIP2 FHIP1B VAPB USF2 LRIF1 DNAH5 TJP1 VPS18 FURIN CTSB CTTN CHMP3 DYNC1H1 VPS13B
RAP2B TYRO3 SAR1A AQP11 LRRTM3 CD209 TBC1D17 SAMD9 RAB11FIP1 SYP SNX9 FLOT1 VPS29 NIPA2 AMPH SNF8 GDI2 AP3B2 HOOK1 LYST TACR1 SCARB2 RAB11FIP5 PLEKHF2 UVRAG
LY75 TMEM127 NEDD4 RAB11B PTPRR ARHGAP1 LRRN1 PRUNE1 ADRB2 DNM1 CLCN3 GIPC2 SAMD9L CLIP1 INSR PLEK GRB2 NCKIPSD DNAH9 MET TRAPPC9 WDR72 CTSL STOML3 CSF3R
DMKN RAB10 KDR COPE EQTN GPR12 IFNAR1 PIGA SGK3 SNX25 NECTIN3 SMAD3 NAPA SPIRE1 RAB36 CALCRL GMFG FKBP15 HLA-DRB1 ACIN1 SHOC2 RAB29 EHD2 CADM2 HFE
HYI CCDC88A LITAF ARL4C AQP6 SLC4A4 RAB43 MUC15 PROS2P BDP1 RAB34 SLCO6A1 MYO5B RAB38 SPG11 SNX19 CALM3 CALM2 VAMP2 SYK CALM1 CD1D BANF1 SLC9A3 GOLIM4
ZFYVE27 CD81 CAPNS1 DENND5A GOLGA4 CDC42EP4 CDH1 RABGAP1 GAPVD1 ANXA1 ZFYVE1 WDFY2 PPM1M AP1S2 COA8 SORCS3 SGK1 SNAP23 PCDH1 EXOC7 CUBN CYTIP ERBB2 GRB10 CANX
LRRFIP1 PIK3R4 AP1G2 BORA CEMIP HTR4 PAM PAFAH1B1 SORCS2 ZBTB14 GJA1 RAB25 KIF1A RET RAB6A TGFB1 TRAK1 PRDX4 GRIP2 SYT3 SAG TIAM1 PPP1R15B NTSR2 TAC1
MUC12 TLK2 EXOC3 CLN3 CLIP3 STARD5 STX10 VAMP4 PRKCG SEMA4C TGFBR1 STEAP4 CYS1 IFITM3 ADRB1 HAP1 AQP4 UNC93B1 KIAA0319 EXOC5 LYZ TMC6 ARF5 MUC17 GPR3
DNMBP CD55 GUSB USP36 NECTIN2 CPN1 APBB2 AQP7 KIF3A TFR2 EPN1 B2M CHMP6 SI SCAMP3 HSP90B1 HRAS B3GNT3 OR3A1 L1CAM CORO1A VEGFA
